Organism: Caenorhabditis elegans
Source: Alliance of Genome Resources curated wild-type expression

Genes expressed here (5):
- egl-18 (Putative transcription factor egl-18): (Nematoda Life Stage, in situ reporter) PMID:11532911
- elt-6 (Transcription factor elt-6): (Nematoda Life Stage, in situ reporter) PMID:11532911
- hlh-2 (Helix-loop-helix protein hlh-2): (Nematoda Life Stage, immunohistochemistry) PMID:9187144
- pes-1 (Forkhead box protein pes-1): (Nematoda Life Stage, in situ reporter) PMID:8162851
- ten-1 (EGF-like domain-containing protein;Teneurin-1;Tox-GHH domain-containing protein): (Nematoda Life Stage, in situ reporter) PMID:15936327

Structure: ABprpaapa
embryonic cell
Identifier: WBbt:0006047
Parent terms: is a embryonic cell
